Gene set: hsa-miR-98
Species: Homo sapiens
Database: Harmonizome dataset TargetScan Predicted Conserved microRNA Targets
Description: microRNA 98. microRNAs (miRNAs) are short (20-24 nt) non-coding RNAs that are involved in post-transcriptional regulation of gene expression in multicellular organisms by affecting both the stability and translation of mRNAs. miRNAs are transcribed by RNA polymerase II as part of capped and polyadenylated primary transcripts (pri-miRNAs) that can be either protein-coding or non-coding. The primary transcript is cleaved by the Drosha ribonuclease III enzyme to produce an approximately 70-nt stem-loop precursor miRNA (pre-miRNA), which is further cleaved by the cytoplasmic Dicer ribonuclease to generate the mature miRNA and antisense miRNA star (miRNA*) products. The mature miRNA is incorporated into a RNA-induced silencing complex (RISC), which recognizes target mRNAs through imperfect base pairing with the miRNA and most commonly results in translational inhibition or destabilization of the target mRNA. The RefSeq represents the predicted microRNA stem-loop. [provided by RefSeq, Sep 2009] (NCBI Entrez Gene Database, 407054)
Link: http://www.targetscan.org/cgi-bin/targetscan/vert_70/targetscan.cgi?mirg=hsa-miR-98
Set type: microRNA
Association: target gene-microRNA associations predicted using conserved miRNA seed sequences
Measurement: association by computational motif search

Genes (1063):
ERCC6, DNA2, FIGNL2, COIL, GNPTAB, LRIG3, LRIG2, MAP4K3, TRIM71, HAND1, ZNF341, TGFBR1, RPUSD3, ACVR1C, THAP9, KHNYN, ZNF583, ZNF322, SLC35D2, MRS2, ARHGEF38, LIN28B, GDF6, C9orf40, CPEB1,
SRD5A3, DDI2, DPH3, APBB3, DORIP1, DVL3, ADAMTS8, PXT1, KCNJ11, HMGA2, MED8, ZNF347, THRSP, RAMAC, ADRB2, YOD1, MED28, FRAS1, DDX19A, DDX19B, CEMIP2, HIF1AN, CNTRL, GJC1, SERF2,
CD200R1, IGSF1, MSR1, COL1A2, KCTD21, AHCTF1, UHRF2, C8orf58, CCNF, BRF2, STX3, SNX6, PALD1, CASP3, TGFBR3, PLEKHG6, POLR2D, TMEM234, TRMT13, SEMA4F, ZNF197, PLA2G3, RNF170, USP12, RRM2,
MAPK6, BRWD1, SYNC, GEMIN7, MAP3K1, ZFYVE26, SMIM3, LIPT2, ATPAF1, CCL7, SLC5A9, ACSL6, COL3A1, CDC34, AMT, CPA4, NEK3, ACTR10, NAP1L1, CCNJ, TTC31, GALNT1, TNFSF9, ZNF879, BEGAIN,
UTRN, KLHDC8B, XKR8, QARS, CCR7, LSM11, SFT2D3, DPP3, CDV3, TBKBP1, SCN11A, SCD, PLXNC1, ARHGAP28, NGF, UFM1, PEX11B, USP38, FBXL12, IGF2BP3, PRTG, OLFM4, SMUG1, ZNF202, NPHP3,
PLEKHG7, COL4A6, KLHL31, FIGN, SUB1, FAS, CEP135, CLDN12, GCNT4, ABCB9, IL13, EDN1, CLP1, FZD4, PLXND1, CCDC71L, TTLL4, PRMT2IP, CYB561D1, FGD6, ARID3B, ABCC5, E2F5, SLC25A18, FRMD4B,
PRPF38B, SLC60A1, TAF9B, SEMA4C, PLEKHA8, CLDN16, COL14A1, PDPR, RASGRP1, SLC52A3, POLL, CLCN5, B3GNT1, SLC20A1, SLC30A6, CTHRC1, SMARCAD1, ZNF689, DLGAP4, SYNCRIP, KLHL6, PAG1, GNG5, ZNF473, SLC66A1,
IGF2BP2, SLC25A27, ST8SIA1, CRCT1, WIPI2, PIGA, TRANK1, ESPL1, HDX, SLC12A9, MGAT4A, RUFY2, ZC3H3, GATM, WARS2, GALE, IQCB1, LPGAT1, IRS2, RSPO2, NDST2, ADAMTS15, LIPH, PUDP, PPP1R15B,
TXLNG, NHLRC3, IMPG2, GPCPD1, LINGO1, DMD, CPM, FGF11, RIOK3, TP53, SIRAL2, PPT2, BACE2, SYT7, DAGLA, XK, ELP1, AURKB, SLC10A7, PRDM2, INTS2, ZNF354A, BACH1, ZNF200, RDX,
DTX2, RNF20, TMPRSS2, HTR1E, IGDCC3, IGDCC4, GALC, OSMR, ATP2A2, DNAJA2, ATP8B4, SMC1A, EIF4G2, NNT, PTAFR, STK40, LORICRIN, ZNF280B, ZSWIM5, GAS7, RANBP2, PGRMC1, FASLG, ADRB3, BZW1,
NTN1, GXYLT1, ZNF566, ANKRD49, STEAP3, RFX6, HMGA1, NME6, NKAPD1, RBMS1, INTS6L, CDH22, CEP120, HOXD1, ATOSB, LIN28A, MXD1, PARD6B, ICOS, PARM1, NRAS, PARP8, PDE12, ADRB1, BZW2,
OPA3, GRID2IP, KCTD17, RUFY3, LAMP2, SLC25A24, RNF5, TMEM143, MDM4, GFOD1, KATNAL1, DHX57, GYG2, CHUK, RGS6, SLC22A23, ISLR, HIF3A, SOWAHA, FNIP1, BIN3, FNDC3A, PBX3, CDKN1A, TRIM41,
TTLL6, GAN, USP24, KMT2D, ZBTB5, MICAL3, WDR37, SLAMF6, MASP1, SEMA4G, LTN1, POTEM, AFF2, NOL4L, RGS16, NUP98, FBXO32, GLRX, RBM38, PBX1, MYO1F, LCORL, C3orf52, ACTA1, TRABD,
EEA1, VCF1, STARD13, USP32, CD86, PLEKHH1, PRSS22, NKD1, NXT2, EDEM3, SWT1, DPF2, DMP1, RIMOC1, RAB11FIP4, PLPP6, GPR132, GIPC1, TMEM65, ABHD17C, CYP19A1, CCNY, EIF2S2, SFMBT1, ARHGEF15,
DNAJC1, LBR, OSBPL3, PLEKHO1, E2F6, COL24A1, TGDS, MARS2, FAM135A, GDPD1, RTCA, XRN1, PIK3IP1, TARBP2, MYCN, ARL4D, SNX16, RDH10, RBFOX2, ATG4B, AVEN, GPR156, SMAP2, SLC5A6, PM20D2,
STIMATE, OPRM1, BTBD3, EFHD2, FOXP2, AMER3, GALNT15, ENTREP2, LGR4, SLC2A12, PLD5, SLC16A14, ANKRD28, ANKRA2, GTF2I, ERGIC1, SEC14L1, RBFOX1, ZPLD1, S100A8, CANT1, MFSD8, B3GAT3, SPRYD4, ZNF641,
ANKRD46, FAXC, CCL3, DDN, SCYL3, USP6, KCTD16, AEN, ZNF784, MAP4K4, CTPS1, DCUN1D3, NME4, NDST3, SLC6A1, HABP4, CGNL1, KATNBL1, EPHA4, KLHL23, GALNT2, SSH1, HIC2, HBEGF, PHOSPHO2-KLHL23,
ATXN7L2, SLF2, TRHDE, GAREM1, ACER3, YIPF1, RAG1, RAB3GAP2, MEIS2, SLC38A9, SLC4A4, SLC31A2, CHSY3, SNAI3, CHD4, B3GNT7, SENP5, COL4A2, WASL, NYNRIN, THOC2, DUSP1, BEND4, TMPPE, PKIA,
CPD, GHR, RCN1, PRKAA2, SYT1, LMX1A, ERO1A, NIPAL4, CYP46A1, LY75, GOLT1B, NEFM, COL15A1, SENP2, TSC22D2, SBNO1, CRBN, AKAP6, AASS, PAK1, CACNG4, PPP2R2A, KCNQ4, BTBD9, ADIPOR2,
NID2, PMAIP1, UHRF1, ARL6IP6, IGF2BP1, GRPEL2, SESTD1, ARK2C, ELF4, NTRK3, PLCXD3, TAB2, GREB1, IGF1R, THBS1, DUSP4, KLF9, TSPEAR, IL6R, SNX1, GABRA6, PPARGC1B, E2F2, COL1A1, EEF2K,
STARD3NL, HOXA9, ALKBH1, SLC6A15, GRK3, CMTM6, GPR26, CCDC141, UTP15, SOX6, NIPA1, GK5, AGO4, RALB, EGLN2, FNDC3B, RNF7, SOX13, ADAMTS5, MEX3A, FARP1, UBXN4, SYT2, ACVR2A, SEC31B,
ZFYVE16, ZNF710, MLLT10, CAPN3, CPEB2, PHACTR2, NPEPL1, PDP2, KIFC2, LIMK2, CDC25A, STRBP, SNAP23, COL4A1, MBD2, IL6, ABCC10, ACER2, TSPYL5, CDCA8, UBE2G2, BCL2L1, POLR3D, GPAT4, BCAP29,
CPED1, RALGPS1, PTPRU, DLST, POGZ, ABL2, HDLBP, DCAF15, ZNF644, SLC16A9, RTKN, SEMA3F, EOGT, TRMT1L, HELZ, IL10, ULK2, TET2, LIMD2, SLC30A4, DENND11, SLC25A4, RTL9, CERCAM, TRPM6,
GRIK2, PBX2, RNF44, ARHGEF7, PTPRO, CHRD, POGLUT1, USP44, SUCLG2, EPHA3, MED6, SP8, GNAT1, TLNRD1, CBX2, OLR1, AGO1, COL5A2, RNF38, DNAAF9, SDK1, ARRDC4, CEP20, SLC16A10, STXBP5,
POU2F2, ELOVL4, RICTOR, ENTPD7, STARD9, TSC1, CLASP2, EZH1, VPS26B, AKAP19, AKT2, COL4A5, ARL5A, CNOT2, SMARCC1, LOXL4, CAP1, ZNF697, CALN1, SH2B3, NLK, USP47, CEP85L, MOB4, HSPE1-MOB4,
NRARP, RAB22A, AGO3, CDK14, KREMEN1, CD200, ZCCHC3, GOLGA7, TIMM17B, PRR18, YPEL2, SWSAP1, RORC, UGGT1, TPP1, DYRK1A, GPR137, CTSC, P2RX1, TMEM121B, ANGPTL2, VASH2, GNAL, DCUN1D2, SKIDA1,
AFDN, NEXMIF, MGA, MEIS3, MTUS1, SEC14L5, SULF2, DYRK2, CPSF4, ETNK2, LCOR, CCNJL, IKBKE, SLC46A3, IDH2, ADAMTS1, NAA30, DLC1, TMOD2, BTG2, PLD3, BRD3, STAB2, IKZF2, LMLN,
MATCAP1, ACVR1B, SRGAP3, VSNL1, TMEM135, BRWD3, FZD3, USP21, CCND2, CRTAP, SLC31A1, CBX5, PALM3, PAPPA, BTF3L4, NOVA1, HAS2, SPINDOC, MEF2C, AP1S1, COL9A3, GDAP2, MMP11, TUSC2, PCGF3,
DSG3, INO80D, VAV3, PTAR1, SNN, FAM234B, MDFI, TMC7, SEC24C, PPARGC1A, LRFN4, TBX5, ZNF512B, RB1, CACFD1, PSORS1C2, MAP3K2, SLC37A4, MTDH, TMEM26, SLC9A9, ITGB3, POC1B-GALNT4, HTR4, GALNT4,
MYRIP, DZIP1, BLOC1S5, SPEG, PNKD, CACNA1I, CRB2, PANX2, STK24, YTHDF3, TIA1, CPEB3, CALM1, SLCO5A1, CTIF, PLAGL2, ARID3A, CERS2, SULF1, COL11A1, ZKSCAN5, LRATD2, SBK1, LOXL3, STRN,
FGF5, TASOR, ZNF24, TMEM41A, RBMS2, VGLL3, PCDH19, ARPP19, RAB40C, CTNS, MAPK11, INPP5A, TRIB1, GOPC, LDB3, KCNC1, PDGFB, MYCL, DNAJB9, TXLNA, SOCS4, STYX, SREK1, IRGQ, HOOK1,
ARHGAP20, NSD1, TMPO, CASKIN1, STX17, IGF1, DAPK1, DKK3, TRIB2, RNF8, RPS6KA3, BSN, RRAGD, TNFRSF1B, FAM43A, AMOT, ARMC8, TECPR2, ERCC4, AMMECR1L, SREK1IP1, HECTD4, SYT11, NCOA3, LEPROTL1,
FBXL19, ATP7B, WNK3, ITGB8, DCAF8, APBA1, TET3, CEBPD, BCAT1, MFAP3L, MON2, GABPA, SMCR8, ATF7, MIB1, TSPAN2, CHST3, NKIRAS2, UBFD1, NOS1, PXDN, ADAMTS14, MARCHF9, GSG1L, TEAD3,
DENND6A, SH3RF3, CRY2, TTL, PACS2, CDK6, SRGAP1, UNC5A, ZNF275, GAB2, RRP1B, ATG16L1, KCNC4, SIM2, OTUB2, SECISBP2L, RAB8B, LRRC10B, IFNLR1, CCNT2, ZNF81, TMED5, SMAD2, INSR, CDC14B,
KIF1B, PLXNA4, CHD7, LBH, DUSP16, SYNJ2BP, NEMP1, RAB15, CEP164, DUSP9, C1GALT1, SLC45A4, MIEF1, SAMTOR, CHD9, PTP4A2, CCND1, DUSP7, CACNA1D, SLC7A14, FKBP10, ZNF652, RIMKLA, PYGO2, SPTBN4,
CDC42SE1, MOSMO, PLA2G15, EPB41, MLXIP, TAOK1, ZBTB10, HS2ST1, SNX30, SPATA2, DOCK3, FHIP2B, L2HGDH, MTMR12, HOXC11, CPEB4, ITGA11, KLF8, NRK, YAF2, A1CF, PPTC7, LUC7L3, FREM2, LRRC8B,
MYCBP, PTPRD, PPP1R16B, SPCS3, MEGF11, HK2, IPO9, PRDM1, SLC30A7, BCL7A, NCOR1, ATXN7L3, USP20, CCDC93, ASPNAT, SCN4B, BLOC1S6, PHF8, PRRX1, BAHD1, MTMR3, NLN, TRIOBP, WNT1, NCOA1,
MTPN, CSRNP3, ZNF362, LIMD1, TNFAIP3, GABBR2, TTC39C, CD276, RASL10B, EDA, SLC1A4, LRRC20, MAPK9, SPIRE1, TSPAN18, SLC8A2, NHLRC2, ZNF516, FOXP1, FRS2, NEDD4L, IGLON5, HCFC2, FBXO45, RUNX1T1,
HIC1, MBTPS2, DICER1, ZSWIM4, DNAL1, CHIC1, ONECUT2, CBFA2T3, CASK, UCHL5, CBL, ZBTB39, APC2, TRIM67, DTX4, NUMBL, CUX1, PURB, SOST, ETNK1, KIAA0930, SCN5A, TEX261, PRR14L, ICMT,
KPNA4, DPYSL3, VANGL2, SCRT2, NAPEPLD, CYTH3, KCMF1, HIPK2, SURF4, ELK4, ATG9A, ATP2B4, BNC2, ACVR2B, APPBP2, C1orf21, PPARA, MYO5B, B3GAT1, SMIM13, SLC4A7, ALPK3, PHC3, BLTP3A, CNOT6L,
CACNA1E, MNT, ZNF740, ASPHD2, DIPK2B, PEG10, HLF, SCARA3, ADCY9, H2AZ2, LDLRAD4, RNMT, POU2F1, MAPK1IP1L, PGM2L1, ANKRD12, ZMAT3, SAMD12, KPNA1, ARFGEF3, PCYT1B, TMTC3, MOB3B, DLGAP1, FOXN3,
CALU, TMEM178B, GRIN3A, PITPNM3, VCPIP1, DCX, ATXN7L3B, MAP3K3, SGCD, SAP30L, ATAD2B, ST3GAL1, TOR1AIP2, EGR3, KIAA1549, XYLT1, PRKAB2, AKAP5, SOCS7, MGLL, OTUD3, UBN2, ANKFY1, GNS, TOB2,
ATXN1L, NMNAT2, RIMS3, AP4E1, ANKRD52, ZNF282, AAK1, KCTD10, SCUBE3, ANKRD33B, MEF2D, BBX, MVB12B
